Curated Gene Ontology annotations of one organism
Evidence codes: ISS sequence or structural similarity

L-lactate dehydrogenase (NAD+) activity (molecular function, GO:0004459)
- ldha (L-lactate dehydrogenase A chain): enables, ISS

Organism: Sphyraena lucasana
